carotid artery diseases;
Homo sapiens, Harmonizome dataset GAD Gene-Disease Associations

Set type: disease
Association: gene-disease associations curated from genetic association studies
Measurement: genetic association by data aggregation from genome-wide association and other genetic association studies

Genes (16):
ECE1, CCR5, CETP, PON1, ABCA1, APOB, NOS3, CCR2, SELP, GNB3, ITGB3, MMP3, MTHFR, CYP7A1, SPP1, USF1
